Organism: Saccharomyces cerevisiae S288C
Source: Gene Ontology annotations
Aspect: molecular function
Evidence codes: IBA biological aspect of ancestor; IDA direct assay; IEA electronic annotation

Genes annotated directly (1):
- TRL1: enables, IDA PMID:3277966; IDA PMID:3512545; IEA; IBA

GO term: RNA ligase (ATP) activity
Catalysis of the reaction: ATP + (ribonucleotide)n-3'-hydroxyl + 5'-phospho-(ribonucleotide)m = (ribonucleotide)n+m + AMP + diphosphate.
Identifier: GO:0003972
Parent terms: is a RNA ligase activity
